# AC034102.1

Organism: Homo sapiens
Source: miEAA, NPInter mature

microRNAs (79):
- hsa-miR-106a-3p
- hsa-miR-106b-3p
- hsa-miR-1271-3p
- hsa-miR-1306-3p
- hsa-miR-130a-3p
- hsa-miR-130b-3p
- hsa-miR-132-3p
- hsa-miR-142-3p
- hsa-miR-146b-5p
- hsa-miR-154-3p
- hsa-miR-182-3p
- hsa-miR-185-3p
- hsa-miR-186-3p
- hsa-miR-18a-3p
- hsa-miR-18b-5p
- hsa-miR-190a-5p
- hsa-miR-190b-5p
- hsa-miR-199a-5p
- hsa-miR-199b-5p
- hsa-miR-19b-1-5p
- hsa-miR-20b-3p
- hsa-miR-212-5p
- hsa-miR-216a-3p
- hsa-miR-217-5p
- hsa-miR-219a-5p
- hsa-miR-22-3p
- hsa-miR-223-3p
- hsa-miR-296-3p
- hsa-miR-301a-3p
- hsa-miR-301b-3p
- hsa-miR-302a-3p
- hsa-miR-302b-3p
- hsa-miR-302d-3p
- hsa-miR-302e
- hsa-miR-31-5p
- hsa-miR-3184-3p
- hsa-miR-320b
- hsa-miR-320c
- hsa-miR-320d
- hsa-miR-323a-3p
- hsa-miR-340-5p
- hsa-miR-3666
- hsa-miR-369-3p
- hsa-miR-372-3p
- hsa-miR-373-3p
- hsa-miR-374a-3p
- hsa-miR-374b-3p
- hsa-miR-374c-5p
- hsa-miR-376a-3p
- hsa-miR-376b-3p
- hsa-miR-423-5p
- hsa-miR-4295
- hsa-miR-4306
- hsa-miR-431-5p
- hsa-miR-4429
- hsa-miR-454-3p
- hsa-miR-4644
- hsa-miR-4782-5p
- hsa-miR-487a-3p
- hsa-miR-488-3p
- hsa-miR-493-5p
- hsa-miR-495-3p
- hsa-miR-501-3p
- hsa-miR-502-5p
- hsa-miR-519d-3p
- hsa-miR-520a-5p
- hsa-miR-520b-3p
- hsa-miR-520c-3p
- hsa-miR-520d-5p
- hsa-miR-520e-3p
- hsa-miR-526b-3p
- hsa-miR-5590-3p
- hsa-miR-5688
- hsa-miR-582-3p
- hsa-miR-655-3p
- hsa-miR-7-2-3p
- hsa-miR-9-5p
- hsa-miR-93-3p
- hsa-miR-96-5p
